Organism: Arabidopsis thaliana
Source: Gene Ontology annotations
Aspect: molecular function
Evidence codes: EXP inferred from experiment; IBA biological aspect of ancestor; IDA direct assay; IEA electronic annotation

Genes annotated directly (1):
- SDP6 (FAD-dependent oxidoreductase family protein): enables, IDA PMID:12586344; EXP PMID:18599644; IEA; IBA

GO term: glycerol-3-phosphate dehydrogenase (quinone) activity
Catalysis of the reaction: sn-glycerol 3-phosphate + a quinone = glycerone phosphate + a quinol.
Identifier: GO:0004368
Parent terms: is a oxidoreductase activity, acting on the CH-OH group of donors, quinone or similar compound as acceptor
